GO term: lipopeptide binding
Species: Canis lupus familiaris
Database: Gene Ontology annotations
Description: Binding to a lipopeptide, any of a group of organic compounds comprising two or more amino acids linked by peptide bonds and containing a nonprotein group consisting of a lipid or lipids.
Identifier: GO:0071723
Parent terms: is a lipid binding
Child terms with annotated genes: triacyl lipopeptide binding (1)
Aspect: molecular function
Evidence codes: IBA biological aspect of ancestor; IEA electronic annotation

Genes annotated directly (5):
- CD1B (CD1b molecule): enables, IEA
- CD1A8 (CD1a8 protein): enables, IEA
- TLR1 (toll like receptor 1): enables, IBA; IEA
- LBP (lipopolysaccharide binding protein): enables, IEA
- CD1D (CD1d molecule): enables, IBA; IEA

Further genes annotated to more specific terms (1):
- TLR2 (toll like receptor 2)
